Organism: Canis lupus familiaris
Source: Gene Ontology annotations
Aspect: biological process
Evidence codes: IEA electronic annotation

Genes annotated directly (1):
- CD34 (CD34 molecule): involved in, IEA

GO term: extracellular exosome assembly
The aggregation, arrangement and bonding together of a set of components to form an extracellular vesicular exosome, a membrane-bounded vesicle that is released into the extracellular region by fusion of the limiting endosomal membrane of a multivesicular body with the plasma membrane. Exosomes are defined by their size, which generally ranges from 30 nm to 100 nm.
Identifier: GO:0071971
Synonyms: extracellular vesicular exosome assembly
Parent terms: is a vesicle organization; is a organelle assembly; part of extracellular exosome biogenesis
